Kinase: TRIO (trio Rho guanine nucleotide exchange factor)
Species: Homo sapiens
Database: KEA3, GTEx.coexp library
Content: genes co-expressed with the kinase across GTEx samples

Co-expressed genes (300):
ABI3BP, ABL2, ADAM9, ADAMTS6, ADAMTSL1, ADGRA2, AFAP1, AKT3, ANKRD13C, ANKRD28, ANKRD36, ANKRD36B, ANXA5, ARHGEF25, ARL13B, ARSJ, ATP8B2, ATRX, AXL, BAZ1B, BBS7, BDP1, BICD1, BMPER, BNC2,
BOD1L1, CALU, CAND1, CASP8AP2, CAV1, CCBE1, CCDC144BP, CCDC80, CCR10, CDC42BPA, CDK15, CEP120, CEP290, CEP89, CHAMP1, CHD9, CHML, CLMP, CNTLN, CNTNAP1, COL1A2, COL5A1, COL5A2, COL6A1, COL6A2,
COL6A3, COPA, CORO1C, CPLANE1, CPSF6, CSNK1G3, CYP2U1, DBN1, DCBLD2, DHX33, DNAJC13, DOCK7, DROSHA, DSEL, DUSP12, DYNC1H1, DYNC2H1, EHBP1, EIF2AK4, EMC1, EP400, ERCC6L2, EVC, EXOSC10, EXT2,
FAM156B, FAT1, FAT4, FBN1, FBXO11, FER, FERMT2, FGD1, FGF2, FGF5, FGFR1, FKBP10, FKBP14, FKBP7, FKTN, FOXD1, FSTL1, GNPDA2, GOLT1B, GOPC, GPALPP1, GPR173, GPR176, GPX8, HCG11,
HDX, HECTD2, HMGA2, HNRNPA1L2, ICE1, IPO9, ITGB1, JMJD1C, KIAA1586, KIAA1614, KIF7, KIRREL1, KLHL9, KMT2A, L1CAM, LAMA4, LAMB1, LAMC1, LATS1, LGALS1, LIMA1, LINC00517, LINC01204, LINC02454, LINC02693,
LOXL2, LRCH1, LRCH3, LRP1, MAGI2-AS3, MAP3K12, MBD5, MBTPS2, MICAL3, MIR199A2, MOSMO, MPP4, MTBP, MTHFD1L, MTX3, MXRA8, NAE1, NAV2, NAV3, NCR3LG1, NEGR1, NF1, NID1, NLGN2, NPR2,
NRP2, NRXN3, NSD3, NT5E, NUMBL, NUP54, OR7E12P, P3H1, P3H3, PABPC5, PARVA, PAXIP1-AS2, PCDH18, PCDHA7, PCDHB18P, PCDHGA4, PCDHGA5, PCDHGA6, PCDHGB2, PCDHGB7, PCOLCE-AS1, PDGFRA, PGBD1, PLCB4, PLEKHA8,
PLOD2, POGLUT2, POP1, PRELID3A, PRIMPOL, PRKD1, PRRC2B, PURB, PXDN, RAB3GAP2, RAI14, RASA1, RBFOX2, RC3H2, RCN1, RECQL, REV3L, RFX8, RFXAP, RGS17, RPSAP52, RUNX1T1, SACS, SEC14L1P1, SEC23A,
SEPTIN11, SGCE, SKI, SLC25A32, SLC26A10P, SLC35B4, SLC39A13, SLC4A7, SMURF2, SOCS5, SPIN2A, SPIN3, SRGAP1, SSB, SSH1, STARD13, STARD4-AS1, STEAP1B, STX2, STXBP4, SUPT16H, SYDE1, TAF2, TAS2R14, TAS2R31,
TBC1D16, TCERG1, TCP11L1, TENM3, TET1, THOC2, TMSB15B, TMX3, TNRC18, TNRC6A, TPM4, TRAM2, TRIM3, TRIM44, TRPC1, TTC21B, TUBB, TYW3, U2SURP, UBE2I, UBP1, USP33, USP34, USP45, VGLL3,
VIRMA, VPS13C, WDR75, WRN, XYLT1, YEATS2, YY2, ZBTB41, ZBTB8A, ZEB1, ZFP30, ZFP37, ZFP82, ZIK1, ZKSCAN8, ZMYM4, ZNF112, ZNF175, ZNF221, ZNF224, ZNF225, ZNF283, ZNF286A, ZNF286B, ZNF32-AS2,
ZNF322, ZNF337, ZNF347, ZNF354C, ZNF37A, ZNF37BP, ZNF382, ZNF454, ZNF461, ZNF470, ZNF484, ZNF501, ZNF519, ZNF549, ZNF566, ZNF625, ZNF660, ZNF665, ZNF670-ZNF695, ZNF699, ZNF702P, ZNF790-AS1, ZSCAN12, ZSCAN20, ZSCAN23
